NGLY1-deficiency
Homo sapiens, GenCC gene-disease validity submissions

Identifier: MONDO:0014109

Genes (1):
- NGLY1 (N-glycanase 1): supportive (autosomal recessive, Orphanet) PMID:24651605
